# BIOCARTA_AKAP95_PATHWAY

Organism: Rattus norvegicus
Source: MSigDB C2, Enrichment Map gene sets
Note: members projected from human orthologs

Genes (10):
Prkar2b Ddx5 Ccnb1 Akap8 Cdk1 Ncapd2 Prkag1 Ppp2ca Prkar2a Prkacb
